negative regulation of CD8-positive, alpha-beta T cell activation
Homo sapiens, Gene Ontology annotations

Any process that stops, prevents or reduces the frequency, rate or extent of CD8-positive, alpha-beta T cell activation.

Identifier: GO:2001186
Parent terms: is a negative regulation of alpha-beta T cell activation; is a regulation of CD8-positive, alpha-beta T cell activation
Regulates: negatively regulates CD8-positive, alpha-beta T cell activation
Child terms with annotated genes: negative regulation of CD8-positive, alpha-beta T cell differentiation (3); negative regulation of CD8-positive, alpha-beta T cell proliferation (2)
Aspect: biological process
Evidence codes: IDA direct assay; IEA electronic annotation; IGI genetic interaction; IMP mutant phenotype; ISS sequence or structural similarity

Genes annotated directly (4):
- LILRB1 (leukocyte immunoglobulin like receptor B1): involved in, IDA PMID:21213105
- DAPL1 (death associated protein like 1): involved in, ISS; IEA
- CD274 (CD274 molecule): involved in, IMP PMID:28813410; IMP PMID:28813417
- HFE (homeostatic iron regulator): involved in, IGI with HLA-A PMID:24643698

Further genes annotated to more specific terms (4):
SLC4A2 VSIR ZBTB7B SOCS1
